Organism: Mus musculus
Source: Gene Ontology annotations
Aspect: molecular function
Evidence codes: IBA biological aspect of ancestor; IDA direct assay; IEA electronic annotation; ISO sequence orthology; ISS sequence or structural similarity

Genes annotated directly (5):
- Gfra1: enables, ISS; ISO; IEA
- Gfra2: enables, ISS; IBA; ISO; IEA
- Gfra3: enables, ISS; IEA; ISO
- Gfra4: enables, ISS; IBA; ISO; IEA
- Gfral (GDNF family receptor alpha like): enables, IDA PMID:28846097; IDA PMID:28846098; IDA PMID:28846099; IDA (has input Gdf15) PMID:32723474; 4 more

GO term: glial cell-derived neurotrophic factor receptor activity
Combining with glial cell line-derived neurotrophic factor and transmitting the signal from one side of the membrane to the other to initiate a change in cell activity.
Identifier: GO:0016167
Synonyms: GDNF receptor activity; glial cell line-derived neurotrophic factor receptor activity
Parent terms: is a cytokine receptor activity
